Phenotype: microcephaly
Species: Mus musculus
Database: Mouse Genome Informatics, Mammalian Phenotype annotations of single-gene genotypes
Description: an abnormally small head
Identifier: MP:0000433
Synonyms: decreased head size; reduced head size; small head
Parent terms: is a abnormal head size

Genes whose perturbation gives this phenotype (104):
- Hesx1 (homeobox gene expressed in ES cells): Hesx1<tm1Icar>/Hesx1<tm1Icar> PMID:9620767
- Wdr11 (WD repeat domain 11): Wdr11<Gt(Ayu21-KBW205)Imeg>/Wdr11<Gt(Ayu21-KBW205)Imeg> PMID:29263200
- Gli2 (GLI-Kruppel family member GLI2): Gli2<tm1Alj>/Gli2<tm1Alj> PMID:9006072
- Cep135 (centrosomal protein 135): Cep135<em1Mama>/Cep135<em1Mama> PMID:34237032; Cep135<em2Mama>/Cep135<em2Mama> PMID:34237032; Cep135<em1Mama>/Cep135<em2Mama> PMID:34237032
- Wdr62 (WD repeat domain 62): Wdr62<Gt(AF0003)Wtsi>/Wdr62<Gt(AF0003)Wtsi> PMID:24875059
- Itgav (integrin alpha V): Itgav<tm1Hyn>/Itgav<tm1Hyn> PMID:9827803
- Mesp1 (mesoderm posterior 1): Mesp1<tm3Ysa>/Mesp1<tm3Ysa> PMID:9739106
- b2b1709Clo: b2b1709Clo/b2b1709Clo
- Ctnnb1 (catenin beta 1): Ctnnb1<tm1.2Wvv>/Ctnnb1<tm1.2Wvv> PMID:21307168
- Chmp1a (charged multivesicular body protein 1A): Chmp1a<Gt(XC472)Byg>/Chmp1a<Gt(XC472)Byg> PMID:30044992
- Eya1 (EYA transcriptional coactivator and phosphatase 1): Eya1<tm1Rilm>/Eya1<tm1Rilm> PMID:10471511
- Brwd3 (bromodomain and WD repeat domain containing 3): Brwd3<Gt(RHA090)Byg>/Y
- Kif14 (kinesin family member 14): Kif14<lag>/Kif14<lag> PMID:23308235
- Zfp503 (zinc finger protein 503): Zfp503<em1(IMPC)Mbp>/Zfp503<em1(IMPC)Mbp>
- Smarca4 (SWI/SNF related, matrix associated, actin dependent regulator of chromatin, subfamily a, member 4): Smarca4<b2b508.1Clo>/Smarca4<b2b508.1Clo>
- Pcnt (pericentrin (kendrin)): Pcnt<Gt(RRU388)Byg>/Pcnt<Gt(RRU388)Byg> PMID:25220058
- Pds5b (PDS5 cohesin associated factor B): Pds5b<tm1Jmi>/Pds5b<tm1Jmi> PMID:17652350
- Ttn (titin): Ttn<shru>/Ttn<shru> PMID:15136139
- Cask (calcium/calmodulin dependent serine protein kinase): Cask<Tg(Bnlf1)1Wln>/Cask<Tg(Bnlf1)1Wln> PMID:8494785; Cask<Tg(Bnlf1)1Wln>/Y PMID:8494785
- Slc25a19 (solute carrier family 25 (mitochondrial thiamine pyrophosphate carrier), member 19): Slc25a19<tm1Mjl>/Slc25a19<tm1Mjl> PMID:17035501
- Clp1 (CLP1, cleavage and polyadenylation factor I subunit): Clp1<tm1.1Pngr>/Clp1<tm1.1Pngr> PMID:24766809
- Otulin (OTU deubiquitinase with linear linkage specificity): Otulin<m3Sapc>/Otulin<m3Sapc> PMID:16354937
- Tubgcp4 (tubulin, gamma complex component 4): Tubgcp4<tm1Rzh>/Tubgcp4<+> PMID:31209365
- Nano (nanomouse): Nano/Nano<+> PMID:10932191
- Klf2 (Kruppel-like transcription factor 2 (lung)): Klf2<tm1Jml>/Klf2<tm1Jml> PMID:9367982
- Pgap1 (post-GPI attachment to proteins 1): Pgap1<oto>/Pgap1<oto> PMID:10529425
- Xpnpep1 (X-prolyl aminopeptidase (aminopeptidase P) 1, soluble): Xpnpep1<Gt(S22-1B1)Sor>/Xpnpep1<Gt(S22-1B1)Sor> PMID:23131567
- Tubg1 (tubulin, gamma 1): Tubg1<tm2.1Ics>/Tubg1<+> PMID:31086189
- Cep63 (centrosomal protein 63): Cep63<Gt(EUCE0251h11)Hmgu>/Cep63<Gt(EUCE0251h11)Hmgu> PMID:26158450
- Rps6ka6 (ribosomal protein S6 kinase A6): Rps6ka6<Gt(RRS057)Byg>/Y
- Svbp (small vasohibin binding protein): Svbp<em1Mjom>/Svbp<em1Mjom> PMID:31363758
- Map3k7 (mitogen-activated protein kinase kinase kinase 7): Map3k7<Gt(XB444)Byg>/Map3k7<Gt(XB444)Byg> PMID:16556914
- Pqbp1 (polyglutamine binding protein 1): Pqbp1<em1Jhhan>/Pqbp1<em1Jhhan> PMID:39037895; Pqbp1<em1Jhhan>/Y PMID:39037895
- Mirc1: Mirc1<tm1.2Tyj>/Mirc1<tm1.2Tyj> PMID:21892160; Mirc1<tm1.2Tyj>/Mirc1<+> PMID:21892160
- Tmem161b (transmembrane protein 161B): Tmem161b<em3Jgg>/Tmem161b<em3Jgg> PMID:36669109
- Cep55 (centrosomal protein 55): Cep55<tm1a(EUCOMM)Hmgu>/Cep55<tm1a(EUCOMM)Hmgu> PMID:32269212
- Otx2 (orthodenticle homeobox 2): Otx2<tm2Asim>/Otx2<tm2Asim> PMID:11532921
- crf22: crf22/crf22 PMID:12955145
- Elp2 (elongator acetyltransferase complex subunit 2): Elp2<em2Bjw>/Elp2<em2Bjw> PMID:33976153; Elp2<em2Bjw>/Elp2<em3Bjw> PMID:33976153
- Ptprj (protein tyrosine phosphatase receptor type J): Ptprj<tm1Taka>/Ptprj<tm1Taka> PMID:12588999
- Apaf1 (apoptotic peptidase activating factor 1): Apaf1<tm1Mak>/Apaf1<tm1Mak> PMID:9753321
- Ncaph2 (non-SMC condensin II complex, subunit H2): Ncaph2<nes>/Ncaph2<nes> PMID:27737959
- crf14: crf14/crf14 PMID:12955145
- Slc1a4 (solute carrier family 1 (glutamate/neutral amino acid transporter), member 4): Slc1a4<em2Tmg>/Slc1a4<em2Tmg> PMID:37642681
- Ryk (receptor-like tyrosine kinase): Ryk<tm1Stac>/Ryk<tm1Stac> PMID:10932185
- Chrd (chordin): Chrd<tm1Emdr>/Chrd<tm1Emdr> PMID:12810603
- Tmem67 (transmembrane protein 67): Tmem67<tm1Dgen>/Tmem67<tm1Dgen> PMID:23283079
- Tcf4 (transcription factor 4): Tcf4<em1Bdph>/? PMID:29222403; Tcf4<em2Bdph>/? PMID:29222403
- Bnc2 (basonuclin zinc finger protein 2): Bnc2<Gt(pU21)18Imeg>/Bnc2<Gt(pU21)18Imeg> PMID:19706529
- Son (Son DNA binding protein): Son<em1.1Bcgen>/Son<+> PMID:38290089
- Ranbp1 (RAN binding protein 1): Ranbp1<Gt(S17-6E1)1.1Sor>/Ranbp1<Gt(S17-6E1)1.1Sor> PMID:25452572
- Ttc21b (tetratricopeptide repeat domain 21B): Ttc21b<aln>/Ttc21b<aln> PMID:31730647
- Arhgef2 (Rho/Rac guanine nucleotide exchange factor 2): Arhgef2<Gt(IST13976A8)Tigm>/Arhgef2<Gt(IST13976A8)Tigm> PMID:28453519
- Pex2 (peroxisomal biogenesis factor 2): Pex2<tm1Plf>/Pex2<tm1Plf> PMID:12746876
- Donson (downstream neighbor of SON): Donson<em1Anpj>/Donson<em1Anpj> PMID:37590370
- Acvrl1 (activin A receptor, type II-like 1): Acvrl1<tm1Enl>/Acvrl1<tm1Enl> PMID:10716993
- Kif20b (kinesin family member 20B): Kif20b<33cex>/Kif20b<magoo> PMID:24173802; Kif20b<magoo>/Kif20b<magoo> PMID:28359322
- Sfn (stratifin): Sfn<Er>/Sfn<Er> PMID:6643653
- Zfp414 (zinc finger protein 414): Zfp414<em1(IMPC)Bay>/Zfp414<em1(IMPC)Bay>
- Dyrk1a (dual-specificity tyrosine phosphorylation regulated kinase 1a): Dyrk1a<tm1Mla>/Dyrk1a<+> PMID:16137572
- Zic5 (zinc finger protein of the cerebellum 5): Zic5<tm1Sia>/Zic5<tm1Sia> PMID:15736266
- Mcph1 (microcephaly, primary autosomal recessive 1): Mcph1<tm1.1Zqw>/Mcph1<tm1.1Zqw> PMID:21947081; Mcph1<tm1a(EUCOMM)Wtsi>/Mcph1<tm1a(EUCOMM)Wtsi> PMID:24652767
- Col2a1 (collagen, type II, alpha 1): Col2a1<tm1.1Ksec>/Col2a1<tm1.1Ksec> PMID:20730911; Col2a1<tm1.1Ksec>/Col2a1<+> PMID:20730911; Col2a1<mc13>/Col2a1<mc13> PMID:25541700
- Satb2 (special AT-rich sequence binding protein 2): Satb2<tm1(cre)Vit>/Satb2<tm1(cre)Vit> PMID:16960803; Satb2<tm1(cre)Vit>/Satb2<+> PMID:16960803
- Nipbl (NIPBL cohesin loading factor): Nipbl<Gt(RRS564)Byg>/Nipbl<+> PMID:19763162
- Hes1 (hes family bHLH transcription factor 1): Hes1<tm1Fgu>/Hes1<tm1Fgu> PMID:8543157
- Marcks (myristoylated alanine rich protein kinase C substrate): Marcks<tm1Pjb>/Marcks<tm1Pjb> PMID:7862670
- Huwe1 (HECT, UBA and WWE domain containing 1): Huwe1<Gt(DC0732)Wtsi>/Y
- Cnnm2 (cyclin M2): Cnnm2<tm1.1(KOMP)Vlcg>/Cnnm2<tm1.1(KOMP)Vlcg>
- Pah (phenylalanine hydroxylase): Pah<enu2>/Pah<enu2> PMID:8375656; Pah<enu3>/Pah<enu3> PMID:8375656
- Smad2 (SMAD family member 2): Smad2<tm4(SMADH3)Rob>/Smad2<tm4(SMADH3)Rob> PMID:15630024
- Cdk5rap2 (CDK5 regulatory subunit associated protein 2): Cdk5rap2<an>/Cdk5rap2<an> PMID:20460369
- Aspm (abnormal spindle microtubule assembly): Aspm<Gt(AJ0069)Wtsi>/Aspm<Gt(AJ0069)Wtsi> PMID:20823249; Aspm<Gt(AA0137)Wtsi>/Aspm<Gt(AA0137)Wtsi> PMID:20823249; Aspm<tm1(cre)Mrc>/Aspm<tm1(cre)Mrc> PMID:26581405
- Tcof1 (treacle ribosome biogenesis factor 1): Tcof1<tm1Mjd>/Tcof1<+> PMID:16938878
- Med1 (mediator complex subunit 1): Med1<tm1Rgr>/Med1<tm1Rgr> PMID:10882104
- Dkk1 (dickkopf WNT signaling pathway inhibitor 1): Dkk1<tm1Lmgd>/Dkk1<tm1Lmgd> PMID:17127040; Dkk1<tm1Lmgd>/Dkk1<+> PMID:21228006
- Sufu (SUFU negative regulator of hedgehog signaling): Sufu<b2b273Clo>/Sufu<b2b273Clo>
- Foxh1 (forkhead box H1): Foxh1<b2b2662Clo>/Foxh1<b2b2662Clo>
- Prickle1 (prickle planar cell polarity protein 1): Prickle1<b2b019Clo>/Prickle1<b2b019Clo>
- Shh (sonic hedgehog signaling molecule): Shh<Dsh>/Shh<Dsh> PMID:8270769
- Foxn3 (forkhead box N3): Foxn3<Gt(XE749)Byg>/Foxn3<Gt(XE749)Byg> PMID:20691664
- b2b508Clo: b2b508Clo/b2b508Clo
- Atr (ataxia telangiectasia and Rad3 related): Atr<tm1Ofc>/Atr<tm1Ofc> PMID:19620979
- Prrx1 (paired related homeobox 1): Prrx1<tm1Tex>/Prrx1<tm1Tex> PMID:7758948
- crf18: crf18/crf18 PMID:12955145
- Mthfd1l (methylenetetrahydrofolate dehydrogenase (NADP+ dependent) 1-like): Mthfd1l<tm1b(EUCOMM)Wtsi>/Mthfd1l<tm1b(EUCOMM)Wtsi> PMID:23267094
- Dctn5 (dynactin 5): Dctn5<b2b315Clo>/Dctn5<b2b315Clo>
- Tgif1 (TGFB-induced factor homeobox 1): Tgif1<tm1Ychn>/Tgif1<+> PMID:17082251
- Lmnb1 (lamin B1): Lmnb1<tm1Yxz>/Lmnb1<tm1Yxz> PMID:22116031
- Bcor (BCL6 interacting corepressor): Bcor<Gt(DB0053)Wtsi>/Y; Bcor<Gt(XE541)Byg>/Y
- Dnmt3b (DNA methyltransferase 3B): Dnmt3b<em1(IMPC)Mbp>/Dnmt3b<em1(IMPC)Mbp>
- Eng (endoglin): Eng<tm1Mle>/Eng<tm1Mle> PMID:10562296
- Evc2 (EvC ciliary complex subunit 2): Evc2<tm1.1Mis>/Evc2<tm1.1Mis> PMID:26219237
- Ogt (O-linked N-acetylglucosamine (GlcNAc) transferase (UDP-N-acetylglucosamine:polypeptide-N-acetylglucosaminyl transferase)): Ogt<em1Dvaa>/Y PMID:38566589
- Ppil1 (peptidylprolyl isomerase (cyclophilin)-like 1): Ppil1<em3Jgg>/Ppil1<em3Jgg> PMID:33220177; Ppil1<em4Jgg>/Ppil1<em4Jgg> PMID:33220177
- Lias (lipoic acid synthetase): Lias<nehe>/Lias<nehe> PMID:20450902
- Vcp (valosin containing protein): Vcp<tm1.1Hiok>/Vcp<+> PMID:34130995
- Sptan1 (spectrin alpha, non-erythrocytic 1): Sptan1<em1(IMPC)Mbp>/Sptan1<em1(IMPC)Mbp>
- Ssbp3 (single-stranded DNA binding protein 3): Ssbp3<Tg(SOD1)1Hssk>/Ssbp3<Tg(SOD1)1Hssk> PMID:15857913
- Frs2 (fibroblast growth factor receptor substrate 2): Frs2<tm1Schl>/Frs2<tm1Schl> PMID:16239343
- Map3k3 (mitogen-activated protein kinase kinase kinase 3): Map3k3<tm1Bisu>/Map3k3<tm1Bisu> PMID:10700190
- Zic2 (zinc finger protein of the cerebellum 2): Zic2<tm1Jaru>/Zic2<tm1Jaru> PMID:10677508
- Pnkp (polynucleotide kinase 3'- phosphatase): Pnkp<tm1Pmc>/Pnkp<tm1Pmc> PMID:26290337
- Trappc9 (trafficking protein particle complex 9): Trappc9<tm1a(EUCOMM)Wtsi>/Trappc9<tm1a(EUCOMM)Wtsi> PMID:32877400
